Gene list: cyp26c1
Species: Homo sapiens
Database: Harmonizome dataset GeneRIF Biological Term Annotations
Description: cytochrome P450, family 26, subfamily C, polypeptide 1. This gene encodes a member of the cytochrome P450 superfamily of enzymes. The cytochrome P450 proteins are monooxygenases which catalyze many reactions involved in drug metabolism and synthesis of cholesterol, steroids and other lipids. This enzyme is involved in the catabolism of all-trans- and 9-cis-retinoic acid, and thus contributes to the regulation of retinoic acid levels in cells and tissues. This gene is adjacent to a related gene on chromosome 10q23.33. [provided by RefSeq, Jul 2008] (NCBI Entrez Gene Database, 340665)
Set type: biological term
Association: gene-biological term associations from literature-supported statements describing functions of genes
Measurement: association by literature curation

Genes (2):
- CYP26A1 (cytochrome P450 family 26 subfamily A member 1)
- CYP26C1 (cytochrome P450 family 26 subfamily C member 1)
